Organism: Homo sapiens
Source: miEAA, MNDR precursor

microRNAs (6):
- hsa-mir-146b
- hsa-mir-584
- hsa-mir-221
- hsa-mir-222
- hsa-mir-148a
- hsa-mir-4295

microRNA set: Anaplastic thyroid carcinoma
